Indopacetus pacificus: curated Gene Ontology annotations
Source: UniProt-GOA
Evidence codes: ISS sequence or structural similarity

removal of superoxide radicals (biological process, GO:0019430)
- MB (Myoglobin): involved in, ISS

nitrite reductase activity (molecular function, GO:0098809)
- MB: enables, ISS

oxygen carrier activity (molecular function, GO:0005344)
- MB: enables, ISS

peroxidase activity (molecular function, GO:0004601)
- MB: enables, ISS

sarcoplasm (cellular component, GO:0016528)
- MB: located in, ISS
